Chd8 (chromodomain helicase DNA binding protein 8)
Mus musculus, ChIP-Atlas target genes

Method: ChIP-seq peaks within 1 kb of the transcription start site, averaged over public experiments; at most 1,000 genes are listed

Genes ranked by mean peak score (1000):
Kmt5b, Ube2j2, Ccdc124, Pnisr, Wdr77, Atp5pb, Rapgef1, Septin7, Zc3h6, Nudcd3, Gigyf2, Srek1, Rpl35a, Iqcg, Ufc1, Cox8a, Arf2, N4bp2l2, Zfp580, Chtop, Mrpl27, Eme1, Naca, Ywhae, Nfyc,
Rnf44, Srcap, Zfp866, Ap1g1, Cpeb4, Ndufs7, Snx5, Mgme1, Serbp1, Mtmr10, Zfp784, Tbc1d17, Akt1s1, Nipsnap2, Cnpy3, Cirbp, Tpgs1, Pcgf1, Cltc, Ptbp1, Sspn, Ctcf, Zc3h11a, Zbed6, Mtg1,
Zc3hc1, Rbm26, Atp5mc2, Hexim2, Med4, Uba5, Acad11, Psmb1, Erdr1x, Ccdc12, Tmed10, Rps15a, Cradd, Rif1, Zfp959, Slc39a9, Erh, Atp6v0c, Sugp2, Armc6, Sars2, Mrps12, Epc1, Cacybp, Smim10l1,
Haus1, Atp5f1a, Dync2i2, Gabpb2, Gnb2, Dek, Zfp952, Wdr75, Rer1, Morn1, Ube2d3, Fam98b, Acp2, Zfp507, Dedd, Pop7, Tbc1d2, Trappc2b, Rbm12, Cpne1, Tab1, Sdf4, B3galt6, Sec23b, Esco1,
Mtf2, Morf4l1, Gtf3c5, Kdm3b, Timm9, 2700049A03Rik, Rab1b, Adprs, Srsf1, Med16, Tmem101, Fem1a, Zzef1, Cyb5d2, Adnp, Zfp207, Iws1, Pnrc2, Ndufb3, Hycc2, Golga3, Kpna6, Bag6, Aars2, Hemk2,
Nme1, Rabl6, Rad54l2, Kat5, Cops3, Trip12, Fbxo36, Cstf1, Aurka, Usf1, Knl1, Sh3glb1, Zfp472, Csde1, Wtap, Pex3, Adat2, Cnot3, Prpsap1, Fus, Tbc1d7, Hnrnpul1, Psph, Cct6a, Nudt5,
Cdc123, Get1, Qrich1, Prepl, Cse1l, Camkmt, Cep250, Taf8, Thap1, Rptor, Anapc5, Afg1l, Ctnnb1, Ensa, Rnf220, Zfp335, Snrnp35, Agk, Ssu72, Sfswap, Man2c1, Ift56, Mthfs, Mrpl39, Hlcs,
Mrpl11, Snrnp70, Dynlt2a2, Dynlt2a3, Ubiad1, Odc1, Gdi1, Arf1, Asmt, Yod1, Ube2b, Pum1, Hmgxb4, Snw1, Trit1, Eif4e2, 2610008E11Rik, Zbtb40, Btbd8, Oga, Kmt2d, Ddx39b, Ankrd40, Ppp2r2d, Mapk1ip1,
Tmem39b, Cipc, Tyw3, Cryz, Commd1, Akap8, Tm9sf4, Nudt15, Srek1ip1, Cwc27, Pih1d2, Nkapd1, Caml, Tcte3, Mrfap1, Mnat1, Ppp1ccb, Ppp1cc, Smarca5, Ermardl1, Ulk4, Mettl9, Cdc45, Mrpl44, Zfp869,
Rbm17, Szrd1, Rbm33, Fam227b, Dtwd1, Ppp4r3a, Hspbp1, Rpl5, Nup54, Exosc8, Alg5, Cpsf1, Seh1l, Smg7, Rps14, Ndufs1, Eef1b2, Hnrnpc, Tlk2, Unk, Nop53, Zfp518a, Chmp6, Frg2f1, Foxj3,
Mtbp, Mrpl13, Rnf6, Klhdc8b, Ccdc71, Zfp868, Rpl24, Pick1, Ermardl2, Zfp143, Med25, Zfp236, Ercc1, Tatdn3, Nsl1, Dhodh, Map2k5, Dpy19l4, Ube2q1, Tial1, Rpl29, Txndc15, Eif1ad, Banf1, Tnpo3,
Mpc2, Dcaf6, Spg11, Zmym4, Mettl1, Eef1akmt3, Prkacb, Mark3, Iba57, Hdlbp, Eef1ece2, Eef1akmt4, Alg3, Anapc15, Snrpf, Raf1, Rpl11, Pcif1, Marchf8, Dcp1a, Imp4, Vma22, Prrc2a, Trrap, Kansl2,
Cnot2, Napepld, 5730455P16Rik, Rbm25, Tti1, Rprd1b, Mios, Srsf5, Smdt1, Meiosin, Brd7, Nucks1, Ppp2ca, Ndc80, Trim41, Pcnt, Eif5, Pip4k2b, Tob2, Cenps, Ubr4, Tmem242, Rbl1, Elp6, Septin2,
Mmadhc, Uqcc6, Slc35e2, Zpbp, Eif3f, Kif15, 1110059G10Rik, Btf3, Cdc16, Anapc10, Abce1, Tra2b, Rrp1, Psmd3, Rab11b, Gar1, Oaz1, Rbbp5, Nsfl1c, Zfp157, Zwilch, Rpl4, Vamp2, Fra10ac1, Ddost,
Ahi1, Arhgdia, Rbm8a, Uqcrc2, Trmo, Tmem11, Pdcd2l, Hps5, Gtf2h1, Stx18, Ap3s2, Arglu1, Wdr36, Psmg3, Cops8, Rps7, Ccdc88a, Naa16, Snrpd3, Gucd1, Tyw5, Maip1, Hint3, Chrac1, Mkrn3,
Clpb, Kat6a, Dtwd2, Dffb, Cep104, Srsf6, Gtf3c3, Rpl17, Mettl16, Rpl36, Cilk1, Rexo4, Phip, Gm13285, Ppp2r2a, Csnk2a1, Opa1, 4930453N24Rik, Dhx35, Atf4, E2f6, Asxl1, Ist1, Cox20, Ddx55,
Rps8, Hnrnpd, Prpf38b, Rfx1, Phf12, Taok2, Kif20a, Brd8, Smc3, Aspscr1, Ankrd24, Wdr48, Cdc7, 2310057M21Rik, Dus1l, Zfp91, Ndufb7, Lpxn, Rnf7, Atpaf1, Naa25, Mrpl30, Mitd1, Uqcc2, Ube2k,
Smim14, Rpl32, Hjurp, A730008H23Rik, Wbp11, BC049715, Vps36, Pcbp2, Gabpa, Atp5pf, Zfp810, Sf3b3, Rad21, Cog4, Clk1, Ncapd2, Mrpl51, Ccdc91, Zbtb11, Nuf2, Kdm3a, Gtf3c2, Pole3, 4933430I17Rik, Cep162,
Mfn2, Rab14, Zbtb45, Atf1, Oard1, Nfya, Eif4g2, Rprd2, Ilf3, Rbm39, Dhx36, Cfap20, Sirt6, Prpf4b, Acin1, Get4, Pafah2, Map3k4, Rab30, Tbc1d14, Dpp9, Tomt, Srsf7, Lamtor1, Hsf1,
Bop1, Vps35, Tbrg4, Orc6, Mrpl21, Ighmbp2, Dnajc11, Trip4, Ankrd13c, Rps3, Eif3e, Pex14, Zfp433, Gm32687, Ccar1, Wdr70, Tsc1, Ndufs3, Kbtbd4, Smarcd1, Gabpb1, Dlg1, Trp53rkb, Mettl25, Ccdc59,
Kptn, Dnajb12, Alkbh3, Ndufb8, Sprtn, Selenot, Exoc8, Phb2, Emg1, Rprd1a, Fitm2, Rgl2, Thoc1, Nvl, Cnot1, Gm13275, Mphosph6, Uspl1, Rps17, Dhrs13, Taco1, Srp19, Ints7, Dtl, Dcaf10,
Zfp768, Prrc1, Gga1, Zbtb21, Yme1l1, Mastl, Gpr19, Zfat, Otud7b, Nrde2, Prrc2c, Pgap3, Sugct, Mplkip, Snrpd1, Ndufc2, Itgb3bp, Efcab7, Vps52, Rps18, Mlst8, Flcn, Kmt2a, Rps3a1, Ap3d1,
Rpl7l1, Rab33b, Zfp617, Ndufs4, Thtpa, Tepsin, Ndufaf8, Txnl4a, Rab1a, Naa12, Clk4, BC049762, Letmd1, Rbx1, Zfp668, Chmp7, Mrpl20, Cpped1, Rplp2, Nucb1, Yeats4, Zfp955a, Fancl, Kctd5, Sphk2,
Rpl18, Nol7, Fdxacb1, Cfap68, Rpl37, Ppip5k2, Gin1, Mcrs1, Hmgn2, Pcbp1, Trdmt1, Cep43, Zc3h18, Etaa1, Cux2, Usp21, Polr2m, Nme7, Blzf1, Pemt, Cdk5rap1, Prdm10, Mrps18c, Helq, Cops7a,
Sf3a1, Ift38, Ccdc157, 1700037C18Rik, Cep20, Dot1l, Zfp384, Ino80d, Ccdc174, Cdc5l, Tspan4, Fam8a1, Tmem138, Cyb561a3, Nup50, Zfp740, Fam204a, Otub1, Rpl34-ps1, Rpl34, U2af1l4, Psenen, Slc39a3, Arcn1, Nucleolin,
Nup205, Emsy, Psmg1, Ermard, Dynlt1b, Zfp524, Fiz1, Trp53rka, Ap1m1, Slc39a13, Map2k7, Eef1akmt2, Mrps35, Klc1, Lrp6, Kdg4, Polr2l, Ddx5, Cep95, Mrps31, Pten, Ndufb1, Cpsf2, Ube3b, Kctd10,
Itfg2, Zbtb17, Ppia, Vps51, Tsen15, Kat7, Top1mt, Pum2, Drc8, Gpbp1, Myrf, Btf3l4, Rexo1, Dctn4, Sf3b2, Phf10, Zdhhc6, Vti1a, Zkscan8, Ttc4, Aurkaip1, Shld1, Chd8, Tcf12, Prkar1a,
Wrap53, Trp53, Gpatch8, Kdm5a, Spg7, Ttc17, Rps19, Tnrc6b, Armc5, Zfp696, Zcchc4, Vps25, Hnrnph1, Fbxw8, Oasl1, Vps33a, Eif3a, Wiz, Eif3d, Mphosph10, Mcee, Nup214, Dyrk1b, Ptpa, Crat,
Polr3b, Zfp770, Nubp1, Osbpl9, Actr3, Myl12a, Alg8, Lsm4, Spred1, Ppp1r15b, Serp1, Eif2a, Tmem250, Prrg2, Nosip, Msra, Creld2, Alg12, Tbx3, Mrpl40, Hira, Ddx47, Psma2, Prorp, Mrpl32,
Hint2, Nadk, Hacd2, Rpl27, Xtbd1, Ube2l3, Septin11, Zfp638, Zmym6, Phf21a, Tor1aip2, Tor1aip1, Zfp146, Rab23, Dennd6b, Ptpn2, Rpl23, Golph3, Ttc32, Pts, Atad3a, Drg2, Gm13271, Ints14, Tcf3,
Nmt1, Clptm1l, Kmt2e, Tnrc6a, Ccdc57, Psma4, AY074887, Tubd1, Rps6kb1, Hdac2, Calm3, Pak1ip1, Tox4, Rab2b, Faf1, Bbs2, Rrp15, Cnot6, Cd38, Arid4a, Zfp276, Vps9d1, Chordc1, Ints12, Gstcd,
Ddx18, Fam133b, Bptf, Dhx15, Med23, Bnip1, Zfp955b, Atxn2l, Wipi2, Sfpq, Stard3, Sec13, Cdiptos, Cdipt, Luc7l, Ndufab1, Nploc4, Uhmk1, Eci1, Ube3a, Dido1, Ttc3, Pigp, Atp13a1, Zfp407,
Pomt1, Safb2, Safb, Zfp882, Ube2d2a, Champ1, Yju2, Txnl4b, Tma16, Dhx38, Cnnm2, Zfp119a, Ndufb5, Mrpl47, Mrpl45, Secisbp2l, Adk, Necap1, Gtf2h2, Rbm5, Pcid2, Cul4a, Zfp646, Ssrp1, Ptdss1,
Mterf3, Yipf2, Timm29, B230219D22Rik, Notch2, Mlec, Bcl7b, Lsg1, H3c6, Sppl2b, Mtmr9, Mapkapk5, Lsm7, Ubc, Fubp1, Dnttip2, Dnajb4, Antkmt, Aar2, Zzz3, Nrf1, Ascc1, Anapc16, Zfp560, Dmap1,
Usp30, Ints13, Fgfr1op2, Mrpl48, Mcm7, Ap4m1, Pafah1b2, Pih1d1, Aldh16a1, Sart3, Garre1, Tmem222, Ppp2r1a, Mief1, Ddx56, Gpr137, Bad, Smarca4, Ccni, 2010109A12Rik, Vac14, Fbxl3, Fbxl14, Smc4, Ift80,
Atg101, Rufy1, Ccar2, Zfp280d, Usp7, Nsa2, Gfm2, Anapc7, Ncdn, AU040320, Kansl1, Rmp24, Sdhc, Mpz, Irx2, Atad2, Htra2, Angel2, Tefm, Tab2, Sp1, 2810021J22Rik, Pigq, Armc8, Anapc1,
Tab3, Parl, Fbxl19, Gid8, Dusp12, Cyth2, Gm13290, Gm13289, Senp1, Pfkm, Ndufa9, Med17, Rbm4b, Fam149b, Ecd, Sugt1, Tstd2, Ncbp1, Sae1, Vdac3, Rpl7a, Med22, Gtf2ird2, Nhlrc2, Dclre1a,
Rps6, Ncstn, Hnrnpa1, Copa, Cbx5, Kpnb1, Cdk5rap2, Mrpl12, Rpl30, Ss18, Sharpin, Rdx, Maf1, Cul5, Zranb3, Upf1, Swsap1, R3hdm1, Mrpl35, Mocs3, Dpm1, Actr8, Sf3a2, Plekhj1, Dnaja3,
Trappc8, Smu1, Cdc34, Cep63, Anapc13, Parp6, Cops6, Adrm1, Kctd9, Cdca2, Med9, Vps13b, Ddx59, Sec22b, Cwc22, Ndrg3, Eef2, Coq3, Acsf3, Dars1, Ncaph2, Lmf2, Rsrc2, Rpl15, Rpl10a,
Nkiras1, Kntc1, Fubp3, Wasl, Uchl5, Tmem260, Ro60, Elob, 1700123O20Rik, Zdhhc5, Sf3a3, Psmc2, Ppm1l, Ndel1, Exosc6, Tomm20, Hsp90ab1, Bscl2, Morc3, Ep400, Api5, Ccdc142, Zfp68, Rpl18a, Vps11
